# positive regulation of apoptotic process involved in development (GO:1904747)

Organism: Mus musculus
Source: miEAA, GO Annotations mature

microRNAs (1):
- mmu-miR-19b-3p
